# regulation of NIK/NF-kappaB signaling (GO:1901222)

Organism: Mus musculus
Source: miEAA, GO Annotations indirect mature

microRNAs (31):
mmu-miR-1955-5p, mmu-miR-3473d, mmu-miR-466a-5p, mmu-miR-343, mmu-miR-10a-5p, mmu-miR-3090-3p, mmu-miR-466i-3p, mmu-miR-3072-3p, mmu-miR-466k, mmu-miR-706, mmu-miR-1187, mmu-miR-466p-5p, mmu-miR-181a-5p, mmu-miR-3102-3p, mmu-miR-466d-5p, mmu-miR-665-3p, mmu-miR-5113, mmu-miR-339-5p, mmu-miR-384-3p, mmu-miR-3082-5p, mmu-miR-712-5p, mmu-miR-466e-5p, mmu-miR-466l-5p, mmu-miR-291b-3p, mmu-miR-10b-5p,
mmu-miR-9-5p, mmu-miR-674-5p, mmu-miR-124-3p, mmu-miR-466i-5p, mmu-miR-139-5p, mmu-miR-324-3p
